atrial fibrillation, familial, 9
Homo sapiens, GenCC gene-disease validity submissions

Identifier: MONDO:0013513

Genes (1):
- KCNJ2 (potassium inwardly rectifying channel subfamily J member 2): strong (autosomal dominant, PanelApp Australia) PMID:24383070
